# response to quercetin

Organism: Mus musculus
Source: Gene Ontology annotations
Aspect: biological process
Evidence codes: IDA direct assay

Any process that results in a change in state or activity of a cell or an organism (in terms of movement, secretion, enzyme production, gene expression, etc.) as a result of a quercetin stimulus.

Genes annotated directly (1):
- Higd2a (HIG1 domain family, member 2A): acts upstream of or within, IDA PMID:32085461

Identifier: GO:1905235
Parent terms: is a response to flavonoid
